GO term: netrin-activated signaling pathway
Species: Canis lupus familiaris
Database: Gene Ontology annotations
Description: The series of molecular signals initiated by the binding of a netrin protein to its receptor on the surface of the target cell, and ending with the regulation of a downstream cellular process, e.g. transcription. Netrins can act as chemoattractant signals for some cells and chemorepellent signals for others. Netrins also have roles outside of cell and axon guidance.
Identifier: GO:0038007
Synonyms: netrin signaling pathway; netrin-activated signal transduction pathway; netrin-activated signalling pathway; netrin-mediated signaling pathway
Parent terms: is a cell surface receptor signaling pathway
Aspect: biological process
Evidence codes: IEA electronic annotation

Genes annotated directly: involved in, IEA (7):
DSCAM TUBB3 UNC5A UNC5B UNC5C UNC5CL UNC5D
